Organism: Homo sapiens
Source: Harmonizome dataset HPO Gene-Disease Associations
Set type: phenotype
Association: gene-phenotype associations by mapping disease genes to disease phenotypes
Measurement: association by data aggregation

Genes (14):
SKIC2, ALG3, RFXANK, SPINK5, FOXP3, PCSK1, MYO5B, MPI, CIITA, EPCAM, RFXAP, RFX5, ADAM17, SKIC3

Gene list: villous atrophy
The enteric villi are atrophic or absent. (Human Phenotype Ontology, HP_0011473)
Link: http://compbio.charite.de/hpoweb/showterm?id=HP:0011473
